# Tongue CAL-27 BTO:0000921 P001602-1

Organism: Homo sapiens
Source: Enrichr library ProteomicsDB 2020
Set type: proteins with high abundance in a cell line or tissue by mass spectrometry
Resource: https://www.proteomicsdb.org/

Genes (181):
PTGES, LIN7C, RELA, LARP6, NDEL1, FAAP100, PHLDA2, SERPINH1, PSAT1, TTC21B, PROM2, SFR1, HSPBP1, SOD2, EGFR, COASY, AHSG, F3, CLDN4, PDLIM1, KRT17, PHF21A, TRIM16, TRERF1, AK1,
IGFBP3, SLC25A32, BAD, ERP44, SET, SLC3A2, SLC7A5, PSENEN, TMEM33, MYCBP, SOS2, TPCN1, LYST, KRT14, UBE2B, TACSTD2, PSME2, EPC1, STIP1, STARD13, GLUL, UBE2C, CPNE1, TOMM34, AHSA1,
ASB3, CACYBP, RAC1, BCCIP, RNF5, BARD1, BZW2, BCOR, ENO1, TNRC18, CALML3, SFN, RAB1B, S100A9, SUMO2, SLC61A1, NAA50, GSTP1, PSMD5, CCDC102A, OAT, ADAT1, ELOC, CYTH3, S100A2,
SNX3, ZBTB2, PSME1, YWHAE, AHDC1, ITGB8, LATS1, CASZ1, FBXO2, KRT6A, FCER1G, HSPH1, KDM6A, COL17A1, PRMT1, PKM, POLI, RGL2, EVI5, BLM, RAD23B, DNAJA4, ATL3, ARL4C, GCFC2,
UBE2H, CAT, AP1S3, CDC42, CHORDC1, OTUB1, FBXO11, APEX1, RAB5C, SAR1B, PPME1, ATP6V1A, CFL1, UCHL3, SNX14, ADI1, GMPS, CSPP1, TRMT112, KCTD12, ZFPL1, ERO1A, MPP2, KRT5, RAB14,
SENP6, PHF12, HIKESHI, REST, LANCL2, KRT79, LMTK2, RPRD1B, TPT1, UBE2K, ITPA, GTF2IRD1, GGCT, KRT15, C15orf40, RASAL1, TBX3, USP40, UBQLN1, AJUBA, KDM5A, S100A8, MAGEA4, ISG15, TNRC6C,
PLXNA2, DNAJA1, SIK2, SLC12A4, IRF6, UPP1, COMMD9, ANXA1, CLDN1, ARFRP1, NDRG2, HSP90AA1, KYNU, TAB3, PFN2, FSCN1, SPRR1B, EPCAM, SREBF2, EIF1, C14orf119, VAPA, TRIM44, SUPT6H, MANSC1,
MPV17L2, MEA1, ARHGAP39, CBFA2T2, DNAJB1, TNFAIP2
